Gene list: Limb hypertonia
Species: Homo sapiens
Database: Enrichr library DisGeNET
Set type: genes associated with a disease
Resource: https://www.disgenet.org

Genes (13):
ADCY5, DDC, PCCB, GCH1, SLC25A19, TSEN2, AFG2A, GNB1, PCCA, COG4, KIDINS220, TARS2, SPR
